Gene set: GOBP_ACTION_POTENTIAL
Species: Homo sapiens
Database: MSigDB 2026.2.Hs, GO biological process
Description: action potential
Exact source: GO:0001508

Members (162):
YWHAE ANK3 KCNV2 TNF CALM3 RANGRF SCN11A ATP1A1 NPR2 KCNB1 SCN4B KCNJ5 SCN9A NALCN SLC8A1 KCNMB1 ATP2A2 NEDD4L CASQ2 KCNE2 KCNA1 BIN1 KCNA6 SCN10A GJC1
KCNK16 ATP1B1 SCN7A KCNC1 HCN3 NOS1AP CACNA2D1 KCNG3 DSP KCNS2 KCNJ2 MTOR KCNA3 HCN1 SCN4A CXADR KCNK4 KCNE1 MTNR1B UNC80 KCNC4 P2RX1 KCNS3 KCNMB2 CAV3
KCND3 KCNE5 SCN5A CHRNA1 DLG1 SCN2A SCN3A TACR1 KCNG1 SCN1B CACNA1C KCND1 FGF13 PTPN3 CAV1 KCNC3 SLMAP KCNMB3 MIR208A KCNJ3 KCNJ8 SCN2B KCNIP2 TAC1 MIR1-1
KCND2 KCNC2 KCNMB4 GRIA1 YWHAH MYH14 KCNV1 CACNA1D HCN2 KCNQ1 KCNG4 NALF1 RNF207 SCN8A JUP KCNA7 SLC4A3 MIR133A1 KCNK9 KCNG2 CACNB3 TRPA1 UNC79 ADRA1A GJA5
HCN4 CD36 NPS KCNH2 KCNK3 TRPM4 KCNE3 KCNA5 SCN1A GJA1 KCNA4 GPER1 DMD SLC8A2 SCN3B ATP1A2 PKP2 GPD1L KCNA10 AKAP6 ASIC5 KCNK2 CTNNA3 AKAP7 KCNA2
FMR1 KCNB2 FGF12 TMEM161B NOS1 KCNN2 CAMK2D SPTBN4 SLC9A1 NPY2R CHRNA4 CACNA1G DSG2 CALM1 MIR328 AKAP9 KCNF1 CHRNB2 KCNQ2 TBX18 DSC2 CACNB2 GNA14 RYR2 SUMO1
CLCN2 KCNE4 KCNH6 GNA11 GBA1 CLN3 CNR2 CNTNAP1 SNTA1 FLNA ANK2 KCNS1
